# Superior_frontal_gyrus

Organism: Homo sapiens
Source: Enrichr library Jensen TISSUES
Set type: genes or proteins expressed in a tissue or cell type
Resource: http://tissues.jensenlab.org/

Genes (12):
CAPN14, LHPP, HP1BP3, RPL15, SKA2, HSA-MIR-570-3P, RWDD2A, ZCWPW1, TMEM40, LY6G6F, PSMB2, HSA-MIR-1229-3P
